GO term: positive regulation of mesenchymal cell proliferation
Species: Gallus gallus
Database: Gene Ontology annotations
Description: The process of activating or increasing the rate or extent of mesenchymal cell proliferation. Mesenchymal cells are loosely organized embryonic cells.
Identifier: GO:0002053
Synonyms: up regulation of mesenchymal cell proliferation; up-regulation of mesenchymal cell proliferation; upregulation of mesenchymal cell proliferation
Parent terms: is a positive regulation of cell population proliferation; is a regulation of mesenchymal cell proliferation
Regulates: positively regulates mesenchymal cell proliferation
Child terms with annotated genes: positive regulation of mesenchymal cell proliferation involved in ureter development (1)
Aspect: biological process
Evidence codes: IEA electronic annotation

Genes annotated directly (2):
- CHRD (chordin): involved in, IEA
- LRP5 (LDL receptor related protein 5): involved in, IEA

Further genes annotated to more specific terms (1):
SHH
